Organism: Homo sapiens
Source: Enrichr library Virus-Host PPI P-HIPSTer 2020
Set type: human proteins that interact, or are predicted to interact, with a virus or viral protein
Resource: http://phipster.org/

Genes (11):
- FN1 (fibronectin 1)
- GRB2 (growth factor receptor bound protein 2)
- SRC (SRC proto-oncogene, non-receptor tyrosine kinase)
- STAT1 (signal transducer and activator of transcription 1)
- STAT3 (signal transducer and activator of transcription 3)
- YWHAB (tyrosine 3-monooxygenase/tryptophan 5-monooxygenase activation protein beta)
- YWHAE (tyrosine 3-monooxygenase/tryptophan 5-monooxygenase activation protein epsilon)
- YWHAG (tyrosine 3-monooxygenase/tryptophan 5-monooxygenase activation protein gamma)
- YWHAH (tyrosine 3-monooxygenase/tryptophan 5-monooxygenase activation protein eta)
- YWHAQ (tyrosine 3-monooxygenase/tryptophan 5-monooxygenase activation protein theta)
- YWHAZ (tyrosine 3-monooxygenase/tryptophan 5-monooxygenase activation protein zeta)

Gene list: Mayaro virus envelope glycoprotein E1
